GO term: DNA repair
Species: Nakaseomyces glabratus CBS 138
Database: Gene Ontology annotations
Description: The process of restoring DNA after damage. Genomes are subject to damage by chemical and physical agents in the environment (e.g. UV and ionizing radiations, chemical mutagens, fungal and bacterial toxins, etc.) and by free radicals or alkylating agents endogenously generated in metabolism. DNA is also damaged because of errors during its replication. A variety of different DNA repair pathways have been reported that include direct reversal, base excision repair, nucleotide excision repair, photoreactivation, bypass, double-strand break repair pathway, and mismatch repair pathway.
Identifier: GO:0006281
Parent terms: is a DNA metabolic process; is a DNA damage response
Child terms with annotated genes: recombinational repair (13); DNA synthesis involved in DNA repair (2); base-excision repair (5); nucleotide-excision repair (12); pyrimidine dimer repair (1); mismatch repair (5); double-strand break repair (17); interstrand cross-link repair (9); mitochondrial DNA repair (1); UV-damage excision repair (12)
Aspect: biological process
Evidence codes: IEA electronic annotation; ISA sequence alignment

Genes annotated directly (1):
- KRE29 (Smc5-Smc6 complex subunit KRE29): acts upstream of or within, ISA PMID:16775745

Genes annotated directly: acts upstream of or within, IEA (33):
- CAGL0A00913g
- CAGL0C00473g
- CAGL0D00814g
- CAGL0D00902g
- CAGL0D02772g
- CAGL0E05588g
- CAGL0F00979g
- CAGL0F02959g
- CAGL0G04059g
- CAGL0G06666g
- CAGL0G07381g
- CAGL0H00759g
- CAGL0I03410g
- CAGL0I03432g
- CAGL0I06809g
- CAGL0J00517g
- CAGL0J01980g
- CAGL0J03586g
- CAGL0J04356g
- CAGL0J08030g
- CAGL0J09526g
- CAGL0J09768g
- CAGL0J10516g
- CAGL0K04983g
- CAGL0K11528g
- CAGL0L00363g
- CAGL0L00407g
- CAGL0L07700g
- CAGL0L11198g
- CAGL0L11968g
- CAGL0M04389g
- LIG4
- RAD50 (MRX complex DNA-binding subunit)

Further genes annotated to more specific terms (43):
CAGL0A03256g, CAGL0A03432g, CAGL0B03707g, CAGL0D01716g, CAGL0D01738g, CAGL0D06006g, CAGL0F00451g, CAGL0F01155g, CAGL0F02167g, CAGL0F08327g, CAGL0G07084g, CAGL0G08063g, CAGL0H01243g, CAGL0H05071g, CAGL0I00880g, CAGL0I03586g, CAGL0I05544g, CAGL0I07645g, CAGL0J06424g, CAGL0J10208g, CAGL0K06875g, CAGL0K06941g, CAGL0K07766g, CAGL0K08932g, CAGL0K11506g,
CAGL0K11836g, CAGL0L01309g, CAGL0L02673g, CAGL0L03454g, CAGL0L04290g, CAGL0L07348g, CAGL0L08250g, CAGL0L10692g, CAGL0L11176g, CAGL0L11726g, CAGL0M01958g, CAGL0M03267g, CAGL0M03575g, CAGL0M10373g, CAGL0M11220g, DMC1, YKU70, YKU80
